Organism: Homo sapiens
Source: Human Protein Atlas

Genes (132):
ACP1, CDC14A, CDC14B, CDC14C, CDC25A, CDC25B, CDC25C, CDKN3, CTDNEP1, CTDP1, CTDSP1, CTDSP2, CTDSPL, CTDSPL2, DNAJC6, DUSP1, DUSP10, DUSP11, DUSP12, DUSP13B, DUSP14, DUSP15, DUSP16, DUSP18, DUSP19,
DUSP2, DUSP21, DUSP22, DUSP23, DUSP26, DUSP28, DUSP29, DUSP3, DUSP4, DUSP5, DUSP6, DUSP7, DUSP8, DUSP9, EPM2A, EYA1, EYA2, EYA3, EYA4, ILKAP, MDP1, MTM1, PDP1, PDP2, PGP,
PHLPP1, PHLPP2, PHPT1, PPEF1, PPEF2, PPM1A, PPM1B, PPM1D, PPM1E, PPM1F, PPM1G, PPM1H, PPM1J, PPM1K, PPM1L, PPM1M, PPM1N, PPP1CA, PPP1CB, PPP1CC, PPP2CA, PPP2CB, PPP3CA, PPP3CB, PPP3CC,
PPP4C, PPP5C, PPP6C, PPTC7, PTEN, PTP4A1, PTP4A2, PTP4A3, PTPDC1, PTPMT1, PTPN1, PTPN11, PTPN12, PTPN13, PTPN14, PTPN18, PTPN2, PTPN20, PTPN21, PTPN22, PTPN23, PTPN3, PTPN4, PTPN5, PTPN6,
PTPN7, PTPN9, PTPRA, PTPRB, PTPRC, PTPRD, PTPRE, PTPRF, PTPRG, PTPRH, PTPRJ, PTPRK, PTPRM, PTPRN2, PTPRO, PTPRR, PTPRS, PTPRT, PTPRU, PTPRZ1, RNGTT, RPAP2, SSH1, SSH2, SSH3,
SSU72, TNS1, TNS2, TNS3, TPTE, UBASH3B, UBLCP1

Gene class: Protein phosphatase
